# negative regulation of substrate adhesion-dependent cell spreading

Organism: Dictyostelium discoideum
Source: Gene Ontology annotations
Aspect: biological process
Evidence codes: IDA direct assay

Any process that stops, prevents or reduces the frequency, rate or extent of substrate adhesion-dependent cell spreading.

Genes annotated directly (1):
- rapC (Ras GTPase): involved in, IDA PMID:34413965

Identifier: GO:1900025
Synonyms: down regulation of cell spreading during cell substrate adhesion; down regulation of substrate adhesion dependent cell spreading; negative regulation of cell spreading during cell substrate adhesion; negative regulation of substrate adhesion dependent cell spreading
Parent terms: is a negative regulation of cell-substrate adhesion; is a regulation of substrate adhesion-dependent cell spreading
Regulates: negatively regulates substrate adhesion-dependent cell spreading
